PRKCD (protein kinase C delta)
Homo sapiens, KEA3, ARCHS4.coexp library

Content: genes co-expressed with the kinase across public RNA-seq samples

Co-expressed genes (300):
ABCA7, ABHD17A, ABTB1, ACSL1, ADA2, ADAM8, ADCY7, ADGRE1, ADGRE2, ADGRE3, ADGRE5, ADGRG3, AKNA, ALOX5, ANKRD13D, ANXA11, AP5B1, APBB1IP, APOBEC3A, APOBR, AQP9, ARAP1, ARHGAP27, ARHGAP30, ARHGAP4,
ARHGAP45, ARHGAP9, ARHGEF1, ARHGEF2, ARPC1B, ARRB2, ATG16L2, ATP2A3, B3GNT8, BCL3, BTK, C5AR1, CCDC88B, CCR1, CD300LB, CD37, CD68, CEACAM3, CEBPB, CFP, CHST15, CLEC12A, CLEC7A, CORO1A, COTL1,
CPPED1, CSF2RB, CSF3R, CSK, CSNK1G2, CTDSP1, CTSS, CTSZ, CXCR1, CXCR2, CYBA, CYBB, CYTH1, CYTH4, DENND3, DNM2, DOCK2, DOCK8, DOK3, DPEP2, DYSF, EFHD2, EHBP1L1, EHD1, ELF4,
EMILIN2, EVI2B, FAM157A, FAM78A, FBRS, FCER1G, FCGR3B, FCGRT, FCN1, FERMT3, FES, FFAR2, FGD3, FGR, FLOT2, FMNL1, FPR1, FPR2, FRAT1, FRAT2, FUT7, GLT1D1, GMIP, GNAI2, GNB2,
GPBAR1, GPSM3, GRB2, GRK2, GRK6, GRN, HCK, HCLS1, HK3, HLA-A, HLA-B, HLA-C, HLA-E, ICAM3, IFI30, IFITM2, IGSF6, IL10RA, IL17RA, IL4R, IL6R, IMPDH1, IRF5, ITGAM, ITGAX,
ITGB2, ITM2B, JAML, KCNE3, KCNQ1, KLF13, LAPTM5, LCP1, LCP2, LFNG, LGALS9, LILRA1, LILRA2, LILRA3, LILRA5, LILRA6, LILRB1, LILRB2, LILRB3, LIMD2, LIMK2, LITAF, LRCH4, LRP10, LRRC25,
LSP1, LST1, LYN, MAN2B1, MAP3K11, MAP3K3, MARK2, MAX, MBOAT7, MCEMP1, MCL1, MED25, MGAT1, MMP25, MNDA, MOB3A, MPEG1, MSRB1, MX2, MXD1, MYD88, MYO1F, MYO1G, MYO9B, NADK,
NBEAL2, NCF1, NCF1B, NCF1C, NCF2, NCF4, NFAM1, NFKB2, NLRC4, NOD2, NPL, NRROS, OAZ1, OGFR, OSCAR, P2RY13, PACSIN2, PADI4, PARP10, PARVG, PBX2, PHOSPHO1, PIK3CD, PIK3R5, PILRA,
PLBD1, PLCB2, PLEKHO1, PLEKHO2, PPM1M, PPP1R18, PPP1R9B, PPP6R1, PRAM1, PREX1, PROK2, PSD4, PTAFR, PTK2B, PTPN18, PTPN6, PTPRJ, PYGL, R3HDM4, RAC2, RAPGEF1, RARA, RASGRP2, RASGRP4, RASSF2,
RELT, RGS14, RGS19, RHOG, RIN3, RNF166, RNF19B, RPS6KA1, RXRA, S100A9, SBNO2, SECTM1, SEMA4A, SH3BP1, SH3BP2, SHKBP1, SIGLEC14, SIGLEC5, SIGLEC9, SIPA1, SIRPA, SIRPB1, SIRPB2, SLC12A9, SLC15A3,
SLC43A2, SLC6A6, SMAP2, SPI1, STAT5B, STAT6, STK10, STK40, STX11, STXBP2, SUN2, SYK, TAGLN2, TBXAS1, TCIRG1, TFE3, TFEB, TGFB1, THEMIS2, TLN1, TLR2, TLR4, TLR8, TMEM140, TNFAIP2,
TNFRSF10C, TNFRSF14, TNFRSF1A, TNFRSF1B, TNFSF13, TNIP1, TRIM25, TXNIP, TYK2, TYMP, TYROBP, UNC13D, UNC93B1, USF2, VASP, VNN2, WAS, WDTC1, WIPF1, XPO6, YPEL3, ZBTB7B, ZDHHC18, ZNF467, ZYX
